GO0048406 nerve growth factor binding
Mus musculus, miEAA, miRWalk GO mature

microRNAs (5):
mmu-miR-19b-3p mmu-miR-190a-5p mmu-miR-362-5p mmu-miR-9-5p mmu-miR-149-5p
